lactosylceramide biosynthetic process
Mus musculus, Gene Ontology annotations

The chemical reactions and pathways resulting in the formation of lactosylceramides that begins with the synthesis of a disaccharide core 4-Gal-beta-1,4-Glc-ceramide. This core can be further elongated with the sequential addition of various carbohydrate units and is also the precursor for the synthesis of gangliosides, globosides and isoglobosides.

Identifier: GO:0001572
Synonyms: lacto-series glycosphingolipid biosynthesis; lactosylceramide anabolism; lactosylceramide biosynthesis; lactosylceramide formation; lactosylceramide synthesis
Parent terms: is a glycosphingolipid biosynthetic process; is a ceramide biosynthetic process
Aspect: biological process
Evidence codes: IEA electronic annotation; ISO sequence orthology; ISS sequence or structural similarity

Genes annotated directly (2):
- B4galt4 (UDP-Gal:betaGlcNAc beta 1,4-galactosyltransferase, polypeptide 4): involved in, ISS; IEA; ISO
- B4galt6 (UDP-Gal:betaGlcNAc beta 1,4-galactosyltransferase, polypeptide 6): involved in, IEA; ISO
